GO term: NAD transmembrane transporter activity
Species: Sus scrofa
Database: Gene Ontology annotations
Description: Enables the transfer of NAD from one side of a membrane to the other.
Identifier: GO:0051724
Synonyms: NAD (oxidized) transporter activity; NAD (reduced) transporter activity; NAD+ transporter activity; NADH transporter activity; nicotinamide adenine dinucleotide transmembrane transporter activity; oxidized NAD transporter activity
Parent terms: is a adenine nucleotide transmembrane transporter activity
Aspect: molecular function
Evidence codes: IBA biological aspect of ancestor; IEA electronic annotation

Genes annotated directly (4):
- SLC25A17 (solute carrier family 25 member 17): enables, IBA
- SLC25A47 (solute carrier family 25 member 47): enables, IEA
- SLC25A51 (solute carrier family 25 member 51): enables, IBA; IEA
- SLC25A53 (solute carrier family 25 member 53): enables, IBA
